microRNA: hsa-miR-197-5p
Species: Homo sapiens
Database: DIANA-TarBase v9

Targets supported by PAR-CLIP (1071):
AAAS, ABHD14B, ABI2, ABL1, ABL2, ABR, ACAP3, ACE, ACTG2, ADAM19, ADAM9, ADAR, ADCK2, ADCY6, ADGRA3, ADGRG6, ADGRL1, ADIPOR1, ADISSP, ADNP, ADNP2, ADORA2B, AGA, AGFG2, AGPAT1,
AGRN, AHNAK, AHR, AKAP1, AKAP8, AKIRIN1, AKT1S1, AKT3, ALCAM, ALDH1A3, ALG2, ALMS1, AMMECR1L, AMOTL1, AMOTL2, ANKHD1-EIF4EBP3, ANKRA2, ANKRD11, ANKRD52, ANKS6, ANO1, ANPEP, ANXA11, ANXA5, ANXA7,
AP1B1, AP2A1, AP2B1, AP5B1, APOOL, ARAP3, ARF3, ARFGEF1, ARFGEF2, ARFGEF3, ARHGAP29, ARHGAP32, ARHGAP35, ARHGDIA, ARHGEF17, ARHGEF2, ARID1A, ARID2, ARL6IP1, ARRB2, ASAP1, ASCC2, ASXL2, ATF4, ATG2A,
ATG9A, ATL3, ATN1, ATP1A1, ATP1A3, ATP6AP1, ATP6V1B2, ATP6V1E1, ATP9A, ATXN1L, AUP1, AURKB, AZIN1, B3GALNT1, B4GALT1, B4GALT2, BAG1, BAIAP2L1, BAX, BCAP29, BCL2L1, BCL2L12, BCL7B, BCLAF1, BCORL1,
BCS1L, BHLHE40, BLOC1S1, BLTP2, BLVRB, BPTF, BRD4, BSCL2, BTBD2, BTBD7, BTG2, BUB1, BZW1, BZW2, C2CD3, C6orf136, CAD, CALM2, CAMKK2, CAP1, CAPN1, CAPN7, CAPRIN2, CASP4, CAV1,
CBX5, CCAR1, CCDC80, CCN1, CCND3, CCNI, CCNY, CD151, CD44, CD81, CDC42BPA, CDC42BPB, CDC42EP4, CDC42SE1, CDCP1, CDK12, CDK16, CDK6, CDKN2C, CDS2, CEL, CFL1, CFLAR, CHCHD10, CHD1L,
CHD6, CHD8, CHMP4B, CHP1, CHST10, CHST15, CHST3, CHTF8, CIAPIN1, CIP2A, CKAP5, CKS2, CLCF1, CLN6, CLPB, CLPTM1, CLPTM1L, CLTB, CLTC, CMTM6, CNIH1, CNN3, CNOT12, CNOT3, CNOT9,
CNP, CNPPD1, CNPY3, COLGALT1, COPA, COPG1, COPS7B, COPZ1, CORO1B, COTL1, COX7A2L, CPD, CPNE1, CRABP2, CREB3L2, CRK, CRTC1, CRTC2, CRYBG3, CSDE1, CSNK2A1, CSRNP1, CSTB, CTDNEP1, CTDSPL,
CTTNBP2NL, CUL1, CUL7, CXCL1, CYB5R3, CYP1B1, CYP26B1, DAB2IP, DAG1, DBR1, DCAF8, DCAKD, DCBLD2, DCXR, DDAH1, DDR1, DDX3X, DDX54, DDX6, DENND4B, DERL1, DGCR2, DGKD, DHRS3, DIAPH1,
DIP2C, DLAT, DLG5, DMTN, DOCK4, DOCK6, DOCK7, DOCK9, DPF2, DPP3, DPP9, DRAP1, DRG1, DUSP7, DVL2, DYNC1H1, E2F4, ECD, ECE1, ECH1, EDC3, EDC4, EEF2, EFHD2, EFTUD2,
EHD4, EI24, EIF2AK2, EIF3G, EIF3H, EIF4A2, EIF4G1, ELF1, ELF4, ELFN2, ELL2, ELOVL5, EMC10, ENAH, ENO1, ENSG00000241489, ENSG00000254692, EP300, EPAS1, EPB41, EPB41L2, EPG5, EPHA2, EPOR, ERCC2,
ERCC3, ERG28, ERGIC1, ERO1A, ERP44, ERVK3-1, ESRP2, ESYT2, ETF1, EXT1, F11R, F2RL1, FADS2, FAM120A, FAM13B, FAM168A, FAM171A2, FAM20B, FAM89B, FASN, FASTKD4, FASTKD5, FAT1, FAU, FBL,
FBRS, FBXL19, FBXO33, FBXO45, FBXO46, FBXO7, FCGRT, FERMT2, FHL1, FHOD1, FIGN, FIS1, FKBP10, FLAD1, FLNA, FLNB, FLOT2, FN1, FNDC3B, FOSL1, FOSL2, FOXA1, FOXC1, FOXK1, FOXM1,
FUNDC2, FUS, FUT1, FUT8, FZD8, GABARAP, GAL, GANAB, GAS2L1, GATAD2B, GBF1, GCH1, GCN1, GIGYF1, GLE1, GM2A, GMPPA, GNL1, GNL3L, GORASP1, GPAA1, GPATCH3, GPI, GPRC5A, GRAMD1B,
GRB10, GRB7, GRINA, GRK2, GSE1, GSK3B, GTF3C1, GTF3C2, GTF3C4, GTPBP1, H2AZ2, HADHB, HCFC1, HCLS1, HDAC7, HERC2, HGH1, HIF1AN, HIPK1, HIPK2, HIPK3, HK1, HM13, HMG20B, HMGA1,
HMGA2, HOXA10, HOXA11, HOXA9, HSP90AA1, HSPA8, HUWE1, IARS1, IER3IP1, IFFO2, IFI44L, IFRD2, IGF1R, IGFBP4, IL15, IL1A, IL1B, IL6ST, ILF3, IMPDH1, INCENP, INHBA, INO80E, INTS1, INTS6L,
IQANK1, IQGAP3, IRF2, ITGA2, ITGA3, ITGB4, ITPR3, JAGN1, JKAMP, JMJD1C, JPT2, JUNB, KAT6B, KCNN4, KCTD12, KDELR1, KDM2A, KDM4A, KDM5C, KHSRP, KIF18B, KIRREL1, KLF5, KLHDC10, KLHL18,
KLHL21, KMT2A, KMT2B, KMT2C, KMT2D, KPNA2, KRT80, LAMA5, LAMB2, LAMB3, LAMTOR1, LAPTM4A, LAPTM4B, LARP1, LATS1, LCP1, LDOC1, LENG8, LEPROT, LGALS3BP, LIMD2, LIPG, LMNA, LMNB2, LMO4,
LNPEP, LRP8, LRRC1, LRRC58, LRRC59, LRRC8A, LSM11, LSR, LXN, M6PR, MACF1, MAL2, MAML2, MAN2B1, MAP1B, MAP3K14, MAP3K21, MAPK1IP1L, MAPKAPK2, MAPKAPK5, MAPRE3, MARCHF6, MARCHF8, MARCKS, MARK2,
MARS1, MARVELD1, MAX, MBOAT1, MCL1, MCM4, MCM7, MDH1, MDM2, MECP2, MED12, MED13, MED13L, MED14, MEF2D, MEGF9, MEN1, MEPCE, METTL21A, MEX3A, MGA, MGAT4B, MGRN1, MGST1, MICU1,
MIDEAS, MIDN, MIS18A, MKLN1, MKNK2, MLEC, MLF2, MLST8, MMP14, MMP9, MNT, MPRIP, MPZL1, MRPL24, MRPL37, MRTFA, MSN, MT-ATP6, MT-CO3, MT-CYB, MT-ND5, MTA2, MTCL2, MTRNR2L1, MTSS2,
MUC5B, MYADM, MYBBP1A, MYC, MYDGF, MYEOV, MYH9, MYLIP, MYO10, MYO18A, MYO9B, MYOF, NAA10, NAA40, NACC1, NAXE, NBAS, NCAPG, NCEH1, NCKIPSD, NCOA1, NCOA2, NCOA3, NCOR2, NCSTN,
NDST1, NDUFA2, NDUFAF4, NDUFS8, NDUFV1, NEDD4L, NEDD8, NEURL4, NF1, NF2, NFAT5, NFE2L1, NFIC, NFIX, NFKBIA, NHERF1, NHSL3, NIBAN2, NINJ1, NIPBL, NIPSNAP1, NMT1, NOC2L, NONO, NOTCH1,
NOTCH2, NOTCH3, NPC2, NPLOC4, NR2F2, NR3C1, NRP2, NSD1, NSD2, NSUN4, NT5C1B-RDH14, NUDCD1, NUMA1, NUP153, NUP188, NUP210, NUP98, OAS3, OS9, OST4, OTUB1, OTUD5, OXA1L, OXSR1, PABPC1,
PABPN1, PACS1, PATJ, PATL1, PCBP2, PCF11, PCNA, PCTP, PDCD11, PDE4A, PDIK1L, PDS5B, PEA15, PEDS1, PEG10, PELI1, PERP, PEX6, PFDN2, PFKM, PGAM1, PGAP6, PHF2, PHF23, PHF8,
PHLDB2, PI3, PI4KB, PIEZO1, PIH1D1, PIK3C2B, PIM1, PIP4K2A, PKMYT1, PLAU, PLBD2, PLD3, PLEC, PLEKHA1, PLEKHG5, PLEKHM1, PLEKHM2, PLXNA1, PLXNB2, PMEPA1, PMPCB, PNPLA6, POLR2A, POLR2B, POLR2E,
POLR3A, POLR3G, POM121C, POMGNT2, POMK, PPAN, PPARG, PPARGC1B, PPCS, PPIE, PPP1R10, PPP1R11, PPP1R13B, PPP1R1B, PPP2R1A, PPP2R2A, PPP2R5C, PPP4R3A, PPP4R3B, PPP5C, PPP6C, PPTC7, PRDM4, PRKACA, PRKACB,
PRKCSH, PRMT2IP, PRPF19, PRPF31, PRPF8, PRR12, PRRC1, PRRC2A, PRSS22, PRSS23, PSAP, PSD3, PSMB2, PSMC4, PSME4, PTAR1, PTBP1, PTBP3, PTGES, PTMS, PTPRF, PTTG1, PUS1, PXN, PYCR1,
QARS1, QKI, QSOX1, QSOX2, RAB15, RAB18, RAB35, RAB5B, RAB7A, RABL6, RACK1, RAD54L2, RAF1, RANBP1, RANBP10, RANGAP1, RAPGEF1, RARA, RASSF3, RAVER1, RBM14, RBM15B, RBM23, RBM25, RBM27,
RBMS1, RBMS2, RDH11, REEP3, REEP4, REL, RELN, REPIN1, RERE, REXO1, RFC3, RHBDD2, RHBDF2, RIF1, RING1, RIPOR1, RND1, RNF115, RNF139, RNF169, RNF213, RNF24, RNF26, RNF31, RPAP1,
RPF1, RPIA, RPL27A, RPL36, RPN2, RPRD1A, RPS19, RPS6KA1, RPS6KA4, RPUSD3, RRBP1, RREB1, RSAD2, RSF1, RTKN, RTL8A, RTN4, RTN4RL2, RUSC2, RUSF1, RWDD1, RXRA, S1PR2, SAC3D1, SACK1H,
SAMD4A, SAMD4B, SAMD9, SASH1, SCAF1, SCAMP2, SCAMP3, SCD, SCRIB, SCYL1, SDC2, SDHB, SEC23B, SEC24C, SEC61A1, SECTM1, SELENON, SEMA3C, SEMA4B, SEMA7A, SERINC3, SERINC5, SERPINA1, SET, SETD1B,
SETD2, SETD5, SF1, SF3B3, SGTA, SH3BP4, SH3GL1, SH3RF1, SHC1, SIPA1L1, SIRPA, SKIC3, SLC10A3, SLC16A3, SLC25A14, SLC25A37, SLC26A6, SLC2A1, SLC2A4RG, SLC33A2, SLC35E2B, SLC35F6, SLC38A1, SLC38A12, SLC38A2,
SLC39A1, SLC39A14, SLC3A2, SLC44A2, SLC52A2, SLC5A6, SLC6A6, SLC7A1, SLC7A5, SLCO4A1, SMAD4, SMARCC1, SMARCE1, SMCR8, SMG1, SMOX, SMPD4, SMURF2, SMYD5, SNAI1, SND1, SNRNP200, SNX17, SOCS4, SON,
SORT1, SOX4, SOX9, SP2, SPATA2, SPEN, SPHK1, SPINT1, SPRED2, SPRYD7, SQSTM1, SRM, SRPRA, SRPX, SRRM2, SRRT, SRSF1, SSH1, SSNA1, SSR3, SSRP1, STC2, STK35, STK38L, STK4,
STK40, STOM, STRN4, STX10, SUPV3L1, SYNGR2, SYNPO, SZRD1, TADA2A, TADA3, TAF1C, TAF9B, TARS1, TBC1D10B, TBC1D14, TBL1X, TCF3, TCOF1, TEAD2, TEAD3, TENT2, TET3, TEX264, TGFB2, TGFBR2,
TGFBR3L, TGM2, THBS1, TIMM23, TIMM44, TIMM50, TINAGL1, TJAP1, TKT, TLK1, TLN1, TM2D2, TM9SF4, TMC6, TMED10, TMED5, TMED7, TMEM11, TMEM127, TMEM131, TMEM132A, TMEM144, TMEM158, TMEM170A, TMEM201,
TMEM245, TMEM25, TMEM33, TMEM45B, TMEM54, TMEM59, TMEM80, TMEM94, TMEM9B, TMX2, TMX4, TNC, TNFAIP2, TNFAIP3, TNFRSF12A, TNFRSF1A, TNFSF12, TNIP1, TNRC6A, TNRC6B, TNS3, TONSL, TP53INP2, TPD52L1, TPRA1,
TPRG1L, TPX2, TRAF4, TRAF7, TRAM2, TRAPPC1, TRAPPC10, TRIB2, TRIB3, TRIM14, TRIM25, TRIM26, TRIM4, TRIM8, TRPC4AP, TRRAP, TSC2, TSC22D1, TSKU, TSLIG2, TSTD2, TTC31, TTLL4, TTPAL, TTYH2,
TTYH3, TUBA1B, TUBA1C, TUFT1, TULP4, TUT1, TUT4, TXNDC15, TXNRD1, U2AF2, UBA1, UBA6, UBAP2L, UBE2A, UBE2D2, UBE2D3, UBE2G1, UBE2G2, UBE2O, UBE2Z, UBN1, UBR4, UBTD1, UBTF, UGGT1,
UNC93B1, UNG, UNK, URB2, URM1, USF3, USP37, USP5, USP54, USP9X, UVRAG, VAMP3, VCL, VEZF1, VIRMA, WASF2, WBP2, WDR19, WDR75, WFDC3, WNK1, WNT3, WSB2, WWC1, XPO5,
XRCC3, XRCC5, YES1, YKT6, YLPM1, YTHDF1, YTHDF3, YWHAB, YWHAE, YY1AP1, ZBED6, ZBTB38, ZBTB4, ZC3H3, ZC3H4, ZDHHC12, ZDHHC18, ZDHHC24, ZFC3H1, ZFHX2, ZFHX3, ZFP36L1, ZFP36L2, ZFYVE26, ZHX2,
ZMAT2, ZMIZ1, ZMIZ2, ZMYM3, ZNF142, ZNF236, ZNF335, ZNF460, ZNF462, ZNF496, ZNF503, ZNF512B, ZNF526, ZNF598, ZNF609, ZNF692, ZNF704, ZNF787, ZNFX1, ZNHIT6, ZNRD2

Targets supported by qCLASH (1):
PTGFRN
